Tortuosity of conjunctival vessels
Homo sapiens, Human Phenotype Ontology gene annotations

The presence of an increased number of twists and turns of the conjunctival blood vessels.

Identifier: HP:0000503
Parent terms: is a Abnormal morphology of the conjunctival vasculature

Genes with this phenotype in their diseases (4):
- NAGA (alpha-N-acetylgalactosaminidase): alpha-N-acetylgalactosaminidase deficiency type 2 (OMIM:609242, 1/1)
- ANO10 (anoctamin 10): Adult-onset autosomal recessive cerebellar ataxia (ORPHA:284289, occasional); autosomal recessive spinocerebellar ataxia 10 (OMIM:613728, 3/8)
- MANBA (mannosidase beta): beta-mannosidosis (OMIM:248510)
- FUCA1 (alpha-L-fucosidase 1): fucosidosis (OMIM:230000)
